# negative regulation of T-helper 1 cell differentiation

Organism: Sus scrofa
Source: Gene Ontology annotations
Aspect: biological process
Evidence codes: IEA electronic annotation

Any process that stops, prevents, or reduces the frequency, rate or extent of T-helper 1 cell differentiation.

Genes annotated directly (1):
- ASCL2 (achaete-scute family bHLH transcription factor 2): involved in, IEA

Identifier: GO:0045626
Synonyms: down regulation of T-helper 1 cell differentiation; down-regulation of T-helper 1 cell differentiation; downregulation of T-helper 1 cell differentiation
Parent terms: is a negative regulation of immune effector process; is a negative regulation of T-helper 1 type immune response; is a negative regulation of T-helper cell differentiation; is a regulation of T-helper 1 cell differentiation
Regulates: negatively regulates T-helper 1 cell differentiation
